Disease: Vitamin B12-responsive methylmalonic acidemia type cblA
Species: Homo sapiens
Database: Orphanet rare diseases and associated genes
Identifier: ORPHA:79310
Parent terms: is a Vitamin B12-responsive methylmalonic acidemia

Associated genes (1):
- MMAA (metabolism of cobalamin associated A): disease-causing germline mutation(s)
